Organism: Mus musculus
Source: Alliance of Genome Resources disease annotations
Evidence codes: IEA electronic annotation

Associated genes (1):
- Hnf1a (HNF1 homeobox A): implicated via orthology, IEA based on HNF1A (Hsa)

Disease: type 1 diabetes mellitus 20
A type 1 diabetes mellitus that has material basis in mutation of the HNF1A gene on chromosome 12q24.31.
Identifier: DOID:0110757
Synonyms: IDDM20; insulin-dependent diabetes mellitus 20; T1D20
Parent terms: is a type 1 diabetes mellitus
